Organism: Homo sapiens
Source: miEAA, NPInter precursor

microRNAs (1):
- hsa-mir-181d

microRNA set: C10orf35
